Disease: Bardet-Biedl syndrome 14
Species: Homo sapiens
Database: Alliance of Genome Resources disease annotations
Description: A Bardet-Biedl syndrome that has material basis in homozygous mutation in the CEP290 gene on chromosome 12q21.
Identifier: DOID:0110136
Synonyms: BBS14
Parent terms: is a Bardet-Biedl syndrome
Evidence codes: IAGP association of genotype and phenotype

Associated genes (2):
- CEP290 (centrosomal protein 290): implicated, IAGP
- TMEM67 (transmembrane protein 67): implicated, IAGP
